Organism: Pseudomonas aeruginosa PAO1
Source: Gene Ontology annotations
Aspect: molecular function
Evidence codes: EXP inferred from experiment; IEA electronic annotation

Genes annotated directly (1):
- PA4019 (aromatic acid decarboxylase): enables, EXP PMID:26083743; IEA

GO term: flavin prenyltransferase activity
Catalysis of the reaction: dimethylallyl phosphate + FMNH2 = phosphate + prenyl-FMNH2.
Identifier: GO:0106141
Parent terms: is a prenyltransferase activity
